Organism: Saccharomyces cerevisiae
Source: TFLink, small- and large-scale evidence

Targets (6):
ARB1, AVT1, ECM15, IRC22, LOC1, PHM8

Transcription factor: ZIP1 (Zip1p)
